Phenotype: chemical compound accumulation: decreased (histidine)
Species: Saccharomyces cerevisiae S288C
Database: Saccharomyces Genome Database phenotype annotations
Parent terms: is a chemical compound accumulation: decreased

Genes whose perturbation gives this phenotype (28):
- TEF4 (translation elongation factor EF1B gamma): null, systematic mutation set PMID:27693354
- TOP1 (DNA topoisomerase 1): null, systematic mutation set PMID:27693354
- VPS52 (Vps52p): null, systematic mutation set PMID:27693354
- VAM7 (Vam7p): null, systematic mutation set PMID:27693354
- BOR1 (Bor1p): null, systematic mutation set PMID:27693354
- VSB1 (Vsb1p): null, systematic mutation set PMID:27693354; null, classical genetics, Decrease in both vacuolar and whole-cell accumulation PMID:33704406
- AIT1 (Ait1p): null, systematic mutation set PMID:27693354
- RAV1 (Rav1p): null, systematic mutation set PMID:27693354
- YOR015W (uncharacterized protein): null, systematic mutation set PMID:27693354
- TCO89 (Tco89p): null, systematic mutation set PMID:27693354
- PHO2 (Pho2p): null, systematic mutation set PMID:27693354
- RPL23A (60S ribosomal protein uL14 RPL23A): null, systematic mutation set PMID:27693354
- MCH5 (riboflavin transporter): null, systematic mutation set PMID:27693354
- VPS53 (Vps53p): null, systematic mutation set PMID:27693354
- ERV15 (Erv15p): null, systematic mutation set PMID:27693354
- CCZ1 (Ccz1p): null, systematic mutation set PMID:27693354
- KTR6 (putative mannosyltransferase): null, systematic mutation set PMID:27693354
- VTC1 (Vtc1p): null, systematic mutation set PMID:27693354
- MON1 (guanine nucleotide exchange factor MON1): null, systematic mutation set PMID:27693354
- TLG2 (t-SNARE syntaxin TLG2): null, systematic mutation set PMID:27693354
- VPS41 (Vps41p): null, systematic mutation set PMID:27693354
- FAB1 (1-phosphatidylinositol-3-phosphate 5-kinase): null, systematic mutation set PMID:27693354
- VPS5 (sorting nexin 1): null, systematic mutation set PMID:27693354
- VAC14 (Vac14p): null, systematic mutation set PMID:27693354
- CLC1 (clathrin light chain CLC1): null, systematic mutation set PMID:27693354
- ADE17 (bifunctional phosphoribosylaminoimidazolecarboxamide formyltransferase/IMP cyclohydrolase ADE17): null, systematic mutation set PMID:27693354
- OPT2 (Opt2p): null, systematic mutation set PMID:27693354
- VAM3 (SNAP receptor VAM3): null, systematic mutation set PMID:27693354
